Relations of Homo sapiens CLDN15 in curated interaction databases, through Pathway Commons

CLDN15 interacts with GEM (IntAct/BioGRID) [PMID 21988832]; HNRNPH1 (BioGRID) [PMID 26760575]; PLPP6 (IntAct/BioGRID) [PMID 32296183]; SLC35B2 (IntAct/BioGRID) [PMID 32296183].